# protein-cysteine S-stearoyltransferase activity

Organism: Bos taurus
Source: Gene Ontology annotations
Aspect: molecular function
Evidence codes: IEA electronic annotation; ISS sequence or structural similarity

Catalysis of the transfer of a stearoyl (systematic name, octadecanoyl) group to a sulfur atom on the cysteine of a protein molecule, in the reaction: octadecanoyl-CoA + L-cysteinyl-[protein] = CoA + S-octadecanoyl-L-cysteinyl-[protein].

Genes annotated directly (3):
- ZDHHC2 (zinc finger DHHC-type palmitoyltransferase 2): enables, IEA
- ZDHHC6 (zinc finger DHHC-type palmitoyltransferase 6): enables, ISS; IEA
- ZDHHC20 (zinc finger DHHC-type palmitoyltransferase 20): enables, ISS; IEA

Identifier: GO:0140439
Parent terms: is a protein-cysteine S-acyltransferase activity
